Organism: Rattus norvegicus
Source: PathWhiz, Enrichment Map gene sets
Note: members projected from human orthologs

Genes (11):
- Gclm (glutamate cysteine ligase, modifier subunit)
- Gsr (glutathione-disulfide reductase)
- Gss (glutathione synthetase)
- Gsto2 (glutathione S-transferase omega 2)
- Anpep (alanyl aminopeptidase, membrane)
- Gpx1 (glutathione peroxidase 1)
- Ggct (gamma-glutamyl cyclotransferase)
- Ggt6 (gamma-glutamyl transferase 6)
- Gclc (glutamate-cysteine ligase, catalytic subunit)
- Oplah (5-oxoprolinase (ATP-hydrolysing))
- Casp7 (caspase 7)

Pathway: Glutathione Synthetase Deficiency
Identifier: PW000073
